Gene list: aryl sulfotransferase activity
Species: Homo sapiens
Database: Harmonizome dataset GO Molecular Function Annotations 2023
Description: Catalysis of the reaction: 3'-phosphoadenosine 5'-phosphosulfate + a phenol = adenosine 3',5'-bisphosphate + an aryl sulfate. (Gene Ontology, GO_0004062)
Link: http://amigo.geneontology.org/amigo/term/GO:0004062
Set type: molecular function
Association: gene-molecular function associations from curated gene annotations
Measurement: association by literature curation

Genes (7):
SULT1C4 SULT1A2 SULT1A1 SULT1C3 SULT1A3 SULT1C2 SULT1B1
